Organism: Homo sapiens
Source: Enrichr library Rare Diseases GeneRIF Gene Lists
Set type: genes associated with a disease
Resource: https://www.ncbi.nlm.nih.gov/gene/about-generif

Genes (20):
CLDN5 C4A NRP1 IL2 KRIT1 MIR150 RAC1 ARHGAP35 PAK1 EDNRA EDN1 PIK3CG TNF TEK VEGFA ANGPT1 RHOA ANGPT2 CHGA IL17A

Gene set: Systemic capillary leak syndrome
